# COPS7A

Organism: Homo sapiens
Source: miEAA, miRTarBase mature

microRNAs (7):
- hsa-miR-30d-5p
- hsa-miR-107
- hsa-miR-192-5p
- hsa-miR-361-5p
- hsa-miR-24-3p
- hsa-miR-215-5p
- hsa-miR-423-5p
